Set: D-myo-inositol-5-phosphate metabolism
Species: Homo sapiens
Database: Harmonizome dataset HumanCyc Pathways
Link: http://humancyc.org/HUMAN/NEW-IMAGE?type=PATHWAY&object=PWY-6367
Set type: pathway
Association: protein-pathway associations from curated pathways
Measurement: association by literature curation

Genes (19):
MTMR3, PLCH1, PLCB1, PLCB4, PLCH2, PIP4K2A, PLCE1, PIP4K2C, PLCG2, PLCD3, PIP4P1, PLCD1, PIP4P2, PLCD4, MTMR14, PLCB3, PLCZ1, PLCB2, PLCG1
